# immunodeficiency 115 with autoinflammation

Organism: Homo sapiens
Source: GenCC gene-disease validity submissions

Genes (1):
- RNF31 (ring finger protein 31): limited (autosomal recessive, Ambry Genetics); moderate (autosomal recessive, ClinGen) PMID:26008899 PMID:30936877; moderate (autosomal recessive, PanelApp Australia) PMID:26008899 PMID:30936877

Identifier: MONDO:0957981
